# AF-1 domain binding

Organism: Canis lupus familiaris
Source: Gene Ontology annotations
Aspect: molecular function
Evidence codes: IEA electronic annotation

Binding to an AF-1 protein domain, a ligand-independent transactivation domain which is required for the full transcriptional activity of the receptor.

Genes annotated directly (1):
- HEYL (hes related family bHLH transcription factor with YRPW motif like): enables, IEA

Identifier: GO:0050683
Parent terms: is a protein domain specific binding
